mmu-miR-7686-3p
Mus musculus, DIANA-TarBase v9

Targets supported by HITS-CLIP (3):
Lrrc32, Parpbp, Upf1
